Henipavirus hendraense: curated Gene Ontology annotations
Source: UniProt-GOA
Evidence codes: EXP inferred from experiment; IDA direct assay; IMP mutant phenotype

adhesion of symbiont to host cell surface via host membrane carbohydrate (biological process, GO:0141024)
- G (Attachment glycoprotein): involved in, EXP PMID:22915804

receptor-mediated virion attachment to host cell (biological process, GO:0046813)
- G: involved in, IDA PMID:26585033

virion assembly (biological process, GO:0019068)
- M (Matrix protein): involved in, IMP PMID:29695428
